# generation of catalytic spliceosome for first transesterification step

Organism: Aspergillus nidulans FGSC A4
Source: Gene Ontology annotations
Aspect: biological process
Evidence codes: IBA biological aspect of ancestor; IEA electronic annotation

Formation of a catalytic spliceosome complex ready to perform the first splicing reaction. This occurs by an ATP-dependent conformational change of the pre-catalytic spliceosome.

Genes annotated directly (2):
- ANIA_08001 (mRNA splicing protein YJU2): involved in, IEA
- syf1: involved in, IBA

Identifier: GO:0000349
Synonyms: formation of catalytic spliceosome for first transesterification step
Parent terms: is a protein-RNA complex assembly; part of spliceosomal conformational changes to generate catalytic conformation
